oxidized pyrimidine nucleobase lesion DNA N-glycosylase activity
Schizosaccharomyces pombe, Gene Ontology annotations

Catalysis of the removal oxidized pyrimidine bases by cleaving the N-C1' glycosidic bond between the oxidized pyrimidine and the deoxyribose sugar. The reaction involves formation of a covalent enzyme-pyrimidine base intermediate. Release of the enzyme and free base by a beta-elimination or a beta, gamma-elimination mechanism results in the cleavage of the DNA backbone 3' of the apyrimidinic (AP) site.

Identifier: GO:0000703
Synonyms: oxidized pyrimidine base lesion DNA N-glycosylase activity
Parent terms: is a oxidized base lesion DNA N-glycosylase activity
Child terms with annotated genes: 5-formyluracil DNA N-glycosylase activity (1); 5-hydroxymethyluracil DNA N-glycosylase activity (1)
Aspect: molecular function
Evidence codes: IBA biological aspect of ancestor; IDA direct assay; IEA electronic annotation; IMP mutant phenotype

Genes annotated directly (1):
- nth1 (DNA endonuclease III): enables, IMP PMID:12675805; IDA PMID:8811082; IDA PMID:9425081; IBA; 1 more
